Organism: Candidozyma auris
Source: Gene Ontology annotations
Aspect: biological process
Evidence codes: IEA electronic annotation

Genes annotated directly (1):
- B9J08_002020: acts upstream of or within, IEA

GO term: dUMP biosynthetic process
The chemical reactions and pathways resulting in the formation of dUMP, deoxyuridine monophosphate (2'-deoxyuridine 5'-phosphate).
Identifier: GO:0006226
Synonyms: dUMP anabolism; dUMP biosynthesis; dUMP formation; dUMP synthesis
Parent terms: is a pyrimidine deoxyribonucleoside monophosphate biosynthetic process; is a pyrimidine deoxyribonucleotide biosynthetic process; is a dUMP metabolic process
